Disease: Pigmented lesions
Species: Homo sapiens
Database: DisGeNET, all sources
UMLS: C1402291
Class: Disease or Syndrome

Score below 0.1, mostly text-mined (18):
- BRAF (B-Raf proto-oncogene, serine/threonine kinase)
- CDKN2A (cyclin dependent kinase inhibitor 2A)
- CMM (cutaneous malignant melanoma/dysplastic nevus)
- EDN1 (endothelin 1)
- EGF (epidermal growth factor)
- HRAS (HRas proto-oncogene, GTPase)
- IGF1 (insulin like growth factor 1)
- IRF4 (interferon regulatory factor 4)
- KIT (KIT proto-oncogene, receptor tyrosine kinase)
- KITLG (KIT ligand)
- MMP14 (matrix metallopeptidase 14)
- OCA2 (OCA2 melanosomal transmembrane protein)
- PAX3 (paired box 3)
- PDK1 (pyruvate dehydrogenase kinase 1)
- TFE3 (transcription factor binding to IGHM enhancer 3)
- TGFA (transforming growth factor alpha)
- PRAME (PRAME nuclear receptor transcriptional regulator)
- H3P10 (H3 histone pseudogene 10)
